# IRF6 (interferon regulatory factor 6)

Organism: Homo sapiens
Source: ChEA3 tissue library, endocrine glands
Content: genes co-expressed with the factor in samples of this tissue

Co-expressed genes (300):
CSRP1, CDH1, CLDN4, IL36R, COBL, CDS1, TJP2, SACK1H, ST14, TJP3, ITPKC, PTPN21, CRB3, OS9, UNC119B, CDC50B, ATP9A, CLDN7, SVIL, ABCA3, MYO5B, FYCO1, DDR1, RRAD, ARHGEF5,
EIF4E3, BCR, LBH, GRHL2, NEDD9, ANXA9, TEX261, JUP, MYH14, RAI2, PALLD, TTC9, TRAK1, ZBTB4, EXD2, TNK1, KLF6, OVOL1, SPINT1, DTNB, MFSD6, FURIN, SLC12A4, F11R, RGP1,
FAAH2, ZMYND11, DLG3, HOOK1, TRIB1, CBX7, CMTM4, SLIT3, PRSS44P, FLNB, ZC3H7B, ODAD4, KIF1C, SLAIN1, GRAMD2B, C1orf210, SLC25A23, CUX1, XPC, MAP7, LLGL2, CTDSP2, SALL2, GALNT11, TMBIM1,
CTD-2331H12.5, MYO1D, ZNF664, ERBB2, SPINT2, ZNF204P, CROT, SAP30L, WDTC1, TXNDC11, SATB1, ANKRD13A, PRSS8, CLIC6, ERLIN2, ZBTB45P2, AF186192.5, ZER1, GPR107, TCEAL2, TMEM129, SOWAHB, ATXN7L3B, TRAPPC9, FHDC1,
ENPP4, ST6GALNAC2, ANOS1, CTNND1, RAB43, EEIG1, SPECC1L, BCL2L2, DAG1, WWC1, EPB41L5, RAB11FIP3, NBR1, AFAP1L2, SPRYD3, RIPK4, TMEM125, PAFAH1B1, FAM13A, MALL, VSIG10, CD9, PEX5, NUCB1, CABIN1,
PLEKHG3, EMP1, EFCAB14, KDF1, CLIP1, DMRT3, ACTR1B, SRF, AOPEP, DNAJB2, CPLANE2, METRNL, PICK1, RP5-1187M17.10, ZBTB42, EFS, ZBTB22, NAP1L2, SMARCA2, PARD3B, RNF180, AP1M2, LRRC1, CAPN1, DENND1C,
UNC13B, GBP1, YPEL2, TRIOBP, RALGPS1, FBXW4, ESRP2, TSPAN1, DMTN, RTKN, GRIK5, SGPP2, TP53BP2, PCYOX1, RAB5B, CDIPT, CCN2, RCAN2, ZNF837, TNRC18, ASMTL, PROM1, NMNAT3, FAM168A, ZBED2,
PKP3, PERP, EPCAM, ISY1-RAB43, ADD1, KRT8, RBL2, TM9SF2, ELF3, ILDR1, RAB25, SYK, RAP1GAP2, SH3BGRL2, SUN1, TOM1L2, NFIC, JADE2, MIPEP, ATP5PBP5, RP13-726E6.2, KRTCAP3, SMO, RP4-631H13.6, SEPTIN2,
RNF38, MLLT1, GAA, KCNJ16, ARHGEF34P, PHC1P1, SORT1, TAPBPL, ACSS3, RXRA, CYB561, TBC1D2B, ANO1, PRSS16, GPR27, AC068279.3, GPRIN2, ARHGEF35, NUMA1, ELAPOR2, LMOD1, PPFIBP2, NOMO3, SGMS2, RETREG2,
PACS1, TC2N, RORC, IQGAP2, MYO5C, TOP2B, RIBC2, TUBBP5, TBC1D1, TMX4, H1-0, ESRP1, ABTB3, TMTC2, CTNNA1, ANXA7, STAT3, RIPOR1, STIM1, PXN, OTUD1, MYADM, CYP39A1, BMP2, AKTIP,
KCNJ13, LMO7, ATP2C1, PLEKHB1, TMCO4, ZDHHC2, ARF3, DGCR2, UBXN10, KIFC3, SUSD6, SPTAN1, N4BP3, FAM8A1, NCK2, CNTN4, SHTN1, HERC3, PSD4, IQCH, GGT7, ENSA, KRT18P34, IQCE, AIF1L,
AC241585.1, MEF2D, RP11-274B21.12, MBOAT1, RNF187, ENPP1, LMCD1, SORBS3, CCDC92, FGFR2, MAGI1, IL1R1, MITF, HOMER1, PDE4A, PPP1R14C, CIMAP3, CDC42BPG, PLEKHG6, CIMAP1C, ENPP5, SHROOM3, PPM1L, MTURN, EHD4
